Relations of Homo sapiens PPM1E in MSigDB transcription factor motif sets, through Pathway Commons

PPM1E has its expression controlled by ALX1; AR; ATP12A; CEBPA; ESR1; ESRRA; GATA1; GATA6; GTF3A; HIF1A; HOXA4; LHX3; LMO2; MAF; MAZ; MEF2A; MYB; PITX2; POU2F1; REPIN1; RFX1; SF1; TFAP2A; TFAP2C; TRAF4.
PPM1E has its expression controlled by VSX1.